Organism: Rattus norvegicus
Source: Alliance of Genome Resources disease annotations
Evidence codes: IEA electronic annotation

Associated genes (10):
- Bmi1 (BMI1 proto-oncogene, polycomb ring finger): implicated via orthology, IEA based on BMI1 (Hsa)
- Ezh2 (enhancer of zeste 2 polycomb repressive complex 2 subunit): implicated via orthology, IEA based on EZH2 (Hsa)
- H19 (H19 imprinted maternally expressed transcript): implicated via orthology, IEA based on H19 (Hsa)
- Suz12 (SUZ12 polycomb repressive complex 2 subunit): implicated via orthology, IEA based on SUZ12 (Hsa)
- Six2 (SIX homeobox 2): implicated via orthology, IEA based on SIX2 (Hsa)
- Pax2 (paired box 2): implicated via orthology, IEA based on PAX2 (Hsa)
- Sall1 (spalt-like transcription factor 1): implicated via orthology, IEA based on SALL1 (Hsa)
- Vegfa (vascular endothelial growth factor A): implicated via orthology, IEA based on VEGFA (Hsa)
- Wt1 (WT1 transcription factor): implicated via orthology, IEA based on WT1 (Hsa)
- Tek (TEK receptor tyrosine kinase): implicated via orthology, IEA based on TEK (Hsa)

Disease: renal Wilms' tumor
Identifier: DOID:5176
Synonyms: kidney Wilms tumor; nonanaplastic renal Wilm's tumor; nonanaplastic renal Wilm's tumour; nonanaplastic renal Wilms tumor; renal Wilms' tumour
Parent terms: is a nephroblastoma
